Compound: WAY-310739
Species: Homo sapiens
Database: Probes & Drugs

Targets (10):
- ALDH1A1 (aldehyde dehydrogenase 1 family member A1): biochemical pActivity 5.25
- APOBEC3A (apolipoprotein B mRNA editing enzyme catalytic subunit 3A): biochemical pActivity 4.66
- APOBEC3G (apolipoprotein B mRNA editing enzyme catalytic subunit 3G): biochemical pActivity 4.79
- FFP: biochemical pActivity 4.55
- GAA (alpha glucosidase): biochemical pActivity 4.5
- KMT2A (lysine methyltransferase 2A): biochemical pActivity 4.5
- L3MBTL1 (L3MBTL histone methyl-lysine binding protein 1): biochemical pActivity 5.35
- MEN1 (menin 1): biochemical pActivity 4.5
- POLB (DNA polymerase beta): biochemical pActivity 4.9
- TGR: biochemical pActivity 4.7
